clearance of foreign intracellular DNA
Escherichia coli K-12, Gene Ontology annotations

A defense process that protects an organism from invading foreign DNA.

Identifier: GO:0044355
Parent terms: is a clearance of foreign intracellular nucleic acids
Child terms with annotated genes: DNA restriction-modification system (8)
Aspect: biological process
Evidence codes: IMP mutant phenotype

Genes annotated directly (2):
- recC (exodeoxyribonuclease V subunit RecC): involved in, IMP PMID:123277
- recB (exodeoxyribonuclease V subunit RecB): involved in, IMP PMID:123277

Further genes annotated to more specific terms (8):
dam hsdM hsdR hsdS mcrB mcrC mrr yfdM
